polymeric cytoskeletal fiber
Rattus norvegicus, Gene Ontology annotations

A component of the cytoskeleton consisting of a homo or heteropolymeric fiber constructed from an indeterminate number of protein subunits.

Identifier: GO:0099513
Parent terms: is a supramolecular fiber; part of cytoskeleton
Child terms with annotated genes: outer dense fiber (13); microtubule (367); intermediate filament (147); actin filament (128)
Aspect: cellular component
Further genes annotated only to more specific terms: 632
Evidence codes: IEA electronic annotation

Genes annotated directly: located in, IEA (6):
Cfap210, Tchp, Cfap53, Mns1, Odf1, Cfap45
